# conjunctivitis

Organism: Homo sapiens
Source: Alliance of Genome Resources disease annotations
Evidence codes: IAGP association of genotype and phenotype; IEA electronic annotation; IEP expression pattern

A conjunctival disease characterized by an inflammation of the conjunctiva, the outermost layer of the eye and the inner surface of the eyelids.

Associated genes (5):
- PLG (plasminogen): implicated, IAGP PMID:9242524
- C3 (complement C3): marker, IEP PMID:3875643
- PTAFR (platelet activating factor receptor): marker via orthology, IEA based on Ptafr (Rno)
- MMP2 (matrix metallopeptidase 2): implicated via orthology, IEA based on Mmp2 (Rno)
- CFB (complement factor B): marker, IEP PMID:3875643

Further genes annotated to more specific terms (31):
- LCK (LCK proto-oncogene, Src family tyrosine kinase)
- CXCL8 (C-X-C motif chemokine ligand 8)
- ICAM1 (intercellular adhesion molecule 1)
- HLA-B (major histocompatibility complex, class I, B)
- MUC2 (mucin 2, oligomeric mucus/gel-forming)
- IFNG (interferon gamma)
- TLR4 (toll like receptor 4)
- IL13 (interleukin 13)
- CCL5 (C-C motif chemokine ligand 5)
- CCL13 (C-C motif chemokine ligand 13)
- IL6 (interleukin 6)
- TNF (tumor necrosis factor)
- IL17A (interleukin 17A)
- PLA2G2A (phospholipase A2 group IIA)
- COL1A1 (collagen type I alpha 1 chain)
- MUC16 (mucin 16, cell surface associated)
- CCR5 (C-C motif chemokine receptor 5)
- MUC1 (mucin 1, cell surface associated)
- IL4R (interleukin 4 receptor)
- MUC4 (mucin 4, cell surface associated)
- CCL7 (C-C motif chemokine ligand 7)
- LAMP2 (lysosome associated membrane protein 2)
- MUC5AC (mucin 5AC, oligomeric mucus/gel-forming)
- IL10 (interleukin 10)
- TLR2 (toll like receptor 2)
- IRF1 (interferon regulatory factor 1)
- FAS (Fas cell surface death receptor)
- IL1RN (interleukin 1 receptor antagonist)
- TNC (tenascin C)
- CCL11 (C-C motif chemokine ligand 11)
- TLR9 (toll like receptor 9)

Identifier: DOID:6195
Synonyms: conjunctivitides
Parent terms: is a conjunctival disease
Child terms with annotated genes: plasminogen deficiency type I (1); chronic conjunctivitis (21); keratoconjunctivitis (6); bacterial conjunctivitis (6)
